PP1 Analog II, 1NM-PP1
Homo sapiens, DSigDB

Evidence: kinase inhibitor profiling, RBC panel

Targets (3):
- CSNK1E (casein kinase 1 epsilon): 1.53% of control activity at 0.5uM
- EPHA6 (EPH receptor A6): 9.38% of control activity at 0.5uM
- TNK2 (tyrosine kinase non receptor 2): 2.36% of control activity at 0.5uM
